microRNA set: CCUUCAU
Species: Sus scrofa
Database: miEAA, miRBase Seed family mature

microRNAs (1):
ssc-miR-205
